FOXF1 (forkhead box F1)
Homo sapiens, TFLink, small-scale evidence

Targets (3):
- CDH1 (cadherin 1): inferred by curator [TRRUST]; PMID 29087512, 24186199
- FZR1 (fizzy and cell division cycle 20 related 1): inferred by curator [TRRUST]; PMID 29087512, 24186199
- GH2 (growth hormone 2): electrophoretic mobility shift assay, inferred by curator [HTRI, TRRUST]; PMID 16772323, 29087512, 22900683
